rno-miR-129-2-3p
Rattus norvegicus, miRDB v6.0

Method: targets predicted by MirTarget, scored from 50 to 100; a score above 80 is most likely real

Predicted targets, score 80 to 90 (28):
Azin1, Bzw1, C10h17orf58, C8h3orf18, Camsap2, Cbr4, Ccp110, Dgki, Dlgap4, Dyrk3, Fam220a, Gabra1, H3f3b, Memo1, Myef2, Nptn, Phtf2, Plpp3, Ppp4r1, Prep, Selenos, Slc66a3, Tfcp2l1, Tmem100, Usp25,
Wdr26, Zc3h7b, Zfp609

Predicted targets, score 90 to 100 (10):
Ado, Arap2, Ift122, Mapk3, Nfatc2ip, Nup98, Scn3b, Spata2, Tlcd5, Usp13
